Organism: Homo sapiens
Source: Probes & Drugs

Targets (5):
- PDXK (pyridoxal kinase): inhibitor; biochemical pActivity 5.86
- CDK2 (cyclin dependent kinase 2): biochemical pActivity 8.0
- CCNE2 (cyclin E2): biochemical pActivity 8.0
- NNT (nicotinamide nucleotide transhydrogenase): inhibitor; biochemical pActivity 5.79
- CCNE1 (cyclin E1): biochemical pActivity 8.0

Compound: RO0274710-000
